# 19395651-Table1

Organism: Homo sapiens
Source: Harmonizome dataset GeneSigDB Published Gene Signatures
Set type: PubMedID
Association: gene-PubMedID associations by PubMedID of publication reporting gene signature
Measurement: association by data aggregation

Genes (18):
BDKRB2, ITGB4, RBMS1, CCN1, ST14, PTHLH, TNC, GAB2, AKAP13, ADAMTS1, SERPINB5, KRT14, CDCP1, WNT10A, EPS15, USP34, HS2ST1, FOXF1

Study: PMID:19395651
Link: http://genesigdb.org/genesigdb/signaturedetail.jsp?signatureId=19395651-Table1
